# mitochondrial mRNA surveillance

Organism: Macaca mulatta
Source: Gene Ontology annotations
Aspect: biological process
Evidence codes: IEA electronic annotation

The set of processes involved in identifying and degrading messenger RNA (mRNA) within the mitochondrion.

Genes annotated directly (1):
- SUPV3L1 (Suv3 like RNA helicase): involved in, IEA

Identifier: GO:0035946
Synonyms: mitochondrial aberrant RNA catabolic process; mitochondrial messenger RNA surveillance; mitochondrial mRNA quality control
Parent terms: is a mitochondrial mRNA catabolic process; is a mitochondrial RNA surveillance
